# mitochondrial glycyl-tRNA aminoacylation (GO:0070150)

Organism: Homo sapiens
Source: miEAA, GO Annotations indirect mature

microRNAs (3):
hsa-let-7c-5p, hsa-miR-16-5p, hsa-miR-93-5p
